Organism: Schizosaccharomyces pombe
Source: Gene Ontology annotations
Aspect: biological process
Evidence codes: IBA biological aspect of ancestor; IDA direct assay; IEA electronic annotation

Genes annotated directly (8):
- gcn3: involved in, IDA PMID:26901872
- tif223: involved in, IDA PMID:26901872
- hri2 (eIF2 alpha kinase Hri2): involved in, IEA
- tif225: involved in, IDA PMID:26901872
- tif224: involved in, IDA PMID:26901872
- yih1 (protein Yih1): involved in, IBA
- hri1 (eIF2 alpha kinase Hri1): involved in, IEA
- tif222: involved in, IDA PMID:26901872

Complexes and other annotated entities (1):
- Eukaryotic translation initiation factor 2B complex: involved in, IDA PMID:26901872

Further genes annotated to more specific terms (13):
- abh1 (alpha-ketoglutarate-dependent dioxygenase)
- dbl3 (uncharacterized protein)
- dom34 (translation release factor eRF1 family protein)
- gcn1
- gcn2 (eIF2 alpha kinase Gcn2)
- hbs1 (translation release factor complex GTPase subunit)
- mpd2 (GYF domain protein)
- oga1 (protein stm1)
- ppr4 (translation regulator Ppr4)
- set13 (ribosome L32 lysine methyltransferase Set13)
- sty1 (mitogen-activated protein kinase Sty1)
- sum2
- sum3

GO term: regulation of translational initiation
Any process that modulates the frequency, rate or extent of translational initiation.
Identifier: GO:0006446
Parent terms: is a regulation of translation
Regulates: regulates translational initiation
Child terms with annotated genes: regulation of translational initiation in response to stress (9); negative regulation of translational initiation (9); positive regulation of translational initiation (3); regulation of mitochondrial translational initiation (1); regulation of cytoplasmic translational initiation (11); regulation of translational initiation by tRNA modification (1)
